Organism: Homo sapiens
Source: Enrichr library Rummagene kinases
Set type: gene sets mined from supplementary tables of open-access papers
Resource: https://rummagene.com/

Genes (14):
ARID1B, BRD4, CDKN2A, CHD8, CREBBP, CYLD, IKBKE, MTOR, NOTCH1, NOTCH2, PLK1, QKI, RET, TSHR

Set: PMC9685809-DataSheet 2.pdf-42-FLT1 FLT1
Study: PMC9685809
